# MSppaap

Organism: Caenorhabditis elegans
Source: Alliance of Genome Resources curated wild-type expression

embryonic cell

Genes expressed here (3):
- egl-18 (Putative transcription factor egl-18): (Nematoda Life Stage, in situ reporter) PMID:11532911
- elt-6 (Transcription factor elt-6): (Nematoda Life Stage, in situ reporter) PMID:11532911
- hlh-2 (Helix-loop-helix protein hlh-2): (Nematoda Life Stage, immunohistochemistry) PMID:9187144

Identifier: WBbt:0005913
Parent terms: is a embryonic cell
